Compound: RIMTUZALCAP
Species: Homo sapiens
Database: Probes & Drugs

Targets (4):
- KCNMA1 (potassium calcium-activated channel subfamily M alpha 1): activator
- KCNN1 (potassium calcium-activated channel subfamily N member 1): positive allosteric modulator
- KCNN2 (potassium calcium-activated channel subfamily N member 2): positive allosteric modulator, activator; biochemical pActivity 5.29
- KCNN3 (potassium calcium-activated channel subfamily N member 3): positive allosteric modulator
